# purine nucleotide salvage

Organism: Homo sapiens
Source: miEAA, miRPathDB GO Biological process mature

microRNAs (1):
- hsa-miR-10a-5p
